Organism: Homo sapiens
Source: Harmonizome dataset Pathway Commons Protein-Protein Interactions
Set type: interacting protein
Association: protein-protein associations from low-throughput or high-throughput protein-protein interaction data
Measurement: association by data aggregation

Genes (117):
ADAM17, AKAP13, ARAF, BCAR1, BRAF, CABIN1, CACNA1A, CACNA1B, CACNA1E, CACNB1, CACNB2, CACNB3, CACNB4, CCNE1, CDK2, CDKN1A, CHRM1, CHRM2, CHRM3, CHRM4, CHRM5, CHUK, CRADD, CRK, DAB2IP,
EGFR, ERBB2, ERBB3, ERBB4, FGFR1, FGFR2, FGFR3, FGFR4, FRS2, FYN, GAB1, GAB2, GAB3, GNAZ, GRAP, GRIN1, GRIN2A, GRIN2B, GRIN2C, GRIN2D, GRIN3A, GSK3A, GSK3B, GSTP1, HRAS,
HSP90AA1, HSP90AB1, IGF1, IKBKB, IKBKG, ITGB2, MGMT, NF1, NFE2L2, NFKB1, NFKBIA, NUMB, OCLN, PARD6A, PDPK1, PEBP1, PEBP4, PIK3C2A, PIK3C2B, PIK3C3, PIK3CA, PIK3CB, PIK3CD, PIK3CG, PIK3R5,
PLA2G4A, PLCG1, PLCG2, PLD1, PLD2, PPP1R14A, PRKD1, PRKD2, PTK2B, PTPN11, PTPN6, RAF1, RASA1, RASA2, RASA4, RASA4B, RASAL2, RELA, RIPK1, SDC4, SHC1, SHC2, SHC3, SOS1, SOS2,
SPHK1, SPHK2, SRC, STAT1, STAT2, STAT3, STAT4, STAT5A, STAT5B, STAT6, TBXA2R, TP53, TRADD, TRAF2, TSLIG1, UBC, VHL

Gene list: PRKCH
protein kinase C, eta. Protein kinase C (PKC) is a family of serine- and threonine-specific protein kinases that can be activated by calcium and the second messenger diacylglycerol. PKC family members phosphorylate a wide variety of protein targets and are known to be involved in diverse cellular signaling pathways. PKC family members also serve as major receptors for phorbol esters, a class of tumor promoters. Each member of the PKC family has a specific expression profile and is believed to play a distinct role in cells. The protein encoded by this gene is one of the PKC family members. It is a calcium-independent and phospholipids-dependent protein kinase. It is predominantly expressed in epithelial tissues and has been shown to reside specifically in the cell nucleus. This protein kinase can regulate keratinocyte differentiation by activating the MAP kinase MAPK13 (p38delta)-activated protein kinase cascade that targets CCAAT/enhancer-binding protein alpha (CEBPA). It is also found to mediate the transcription activation of the transglutaminase 1 (TGM1) gene. [provided by RefSeq, Jul 2008] (NCBI Entrez Gene Database, 5583)
Link: http://www.ncbi.nlm.nih.gov/gene/5583
